Set: TG(18:3(6Z,9Z,12Z)/20:4(8Z,11Z,14Z,17Z)/22:5(4Z,7Z,10Z,13Z,16Z))
Species: Homo sapiens
Database: Harmonizome dataset HMDB Metabolites of Enzymes
Link: http://www.hmdb.ca/metabolites/HMDB53201
Set type: metabolite
Association: protein-metabolite associations by manual literature curation
Measurement: association by literature curation

Genes (34):
P4HB APOE MGLL LIPC PLB1 PNLIP APOB CEL APOC3 CPT1A CETP CD36 CPT1B MOGAT1 MOGAT3 SLC27A1 CPT2 PNPLA3 MTTP LIPF APOA1 APOA5 MOGAT2 APOA4 DGAT2
LIPA PNLIPRP1 LIPE PNPLA4 CES1 LIPG LPL DGAT1 PNLIPRP2
